Bodily Pain
Homo sapiens, Harmonizome dataset DisGeNET Gene-Phenotype Associations

Link: https://www.disgenet.org/browser/0/1/0/C3890602
Set type: phenotype
Association: gene-phenotype associations curated from genetic association studies
Measurement: genetic association by data aggregation from genome-wide association and other genetic association studies

Genes (21):
- TTN (titin)
- SHCBP1 (SHC binding and spindle associated 1)
- MOS (MOS proto-oncogene, serine/threonine kinase)
- RBM14 (RNA binding motif protein 14)
- RBM14-RBM4 (RBM14-RBM4 readthrough)
- TP53INP1 (tumor protein p53 inducible nuclear protein 1)
- SMCP (sperm mitochondria associated cysteine rich protein)
- CACYBP (calcyclin binding protein)
- ALDH7A1 (aldehyde dehydrogenase 7 family member A1)
- PAM (peptidylglycine alpha-amidating monooxygenase)
- CRP (C-reactive protein)
- MOCOS (molybdenum cofactor sulfurase)
- LRIT1 (leucine rich repeat, Ig-like and transmembrane domains 1)
- ATF7IP (activating transcription factor 7 interacting protein)
- TSACC (TSSK6 activating cochaperone)
- NEFL (neurofilament light chain)
- ZC4H2 (zinc finger C4H2-type containing)
- SMS (spermine synthase)
- SGCA (sarcoglycan alpha)
- KANK2 (KN motif and ankyrin repeat domains 2)
- CNTN3 (contactin 3)
